prion pathway
Homo sapiens, Harmonizome dataset Biocarta Pathways

Link: http://cgap.nci.nih.gov/Pathways/BioCarta/h_prionPathway
Set type: pathway
Association: protein-pathway associations from curated pathways
Measurement: association by literature curation

Genes (18):
RPSA, LAMB3, LAMA4, LAMB2, PRNP, DNAJB6, GFAP, DNAJB1P1, LAMA3, LAMA1, LAMB1, LAMA5, LAMC2, LAMC3, HSPA5, LAMC1, LAMA2, BCL2
